# duplicated heart

Organism: Xenopus laevis
Source: Xenbase phenotype annotations

Any abnormal duplication of the heart.

Genes whose perturbation gives this phenotype (2):
- celf1.S (CUGBP Elav-like family member 1 S homeolog): morpholino injection PMID:27144987
- celf1.L (CUGBP Elav-like family member 1 L homeolog): morpholino injection PMID:27144987

Identifier: XPO:0115813
Synonyms: abnormal duplication of heart; abnormally duplicated heart
